MAP3K10 (mitogen-activated protein kinase kinase kinase 10)
Homo sapiens, KEA3, STRING library

Content: functional partners from STRING

Associated proteins (1123):
A1BG-AS1, ABCA2, ABI1, ABI2, ABI3, ABL2, ABTB1, ACAP3, ACTMAP, ADAM11, ADCK1, AGBL4, AGRN, AIFM3, AKT1, ALG1, ALG11, ALG1L1P, ALG1L2, ALG2, AMH, ANGPTL3, ANK1, ANK2, ANK3,
ANKAR, ANKDD1A, ANKDD1B, ANKEF1, ANKHD1, ANKLE1, ANKRA2, ANKRD1, ANKRD17, ANKRD24, ANKRD29, ANKRD44, ANKRD45, ANKRD53, ANKRD60, ANKRD61, ANKRD65, APBA1, APBA2, APC, APC2, APP, ARF1, ARF3, ARF4,
ARF5, ARF6, ARHGAP12, ARHGAP20, ARHGAP27, ARHGEF1, ARHGEF11, ARL1, ARL10, ARL11, ARL13B, ARL14, ARL15, ARL16, ARL17A, ARL17B, ARL3, ARL4A, ARL4C, ARL4D, ARL5A, ARL5B, ARL5C, ARL6, ARL8A,
ARL8B, ARL9, ASB1, ASB3, ASB7, ATAD2B, ATF2, ATXN2, ATXN2L, AXIN1, AXIN2, AZI2, B3GALT4, BCL6, BDNF, BIRC2, BIRC3, BIRC5, BIRC6, BIRC7, BIRC8, BMP10, BMP15, BMP2, BMP3,
BMP4, BMP5, BMP6, BMP7, BMP8A, BMP8B, BOD1, BOLA2, BOLA2B, BPTF, BRD2, BRD3, BRD4, BRDT, BRSK1, BRSK2, BTRC, BUB1B-PAK6, C19orf47, C6orf58, CABP1, CABP2, CABP7, CACNA1A, CACNA1B,
CACNA1C, CALB2, CALM3, CAMK2A, CAMK2B, CAMK2G, CAPN8, CARD11, CARHSP1, CARNS1, CASK, CASKIN1, CASKIN2, CBL, CBLB, CBLC, CCDC127, CCNP, CD4, CD40, CDC14A, CDC34, CDC42, CDC42EP1, CDC42EP2,
CDC42EP5, CDK11A, CDK11B, CDK18, CDKN2A, CEACAM1, CEACAM21, CEACAM4, CENPE, CERS1, CFL1, CFL2, CHAD, CHADL, CHEK1, CHKA, CHKB, CHRD, CIC, CLEC2L, CLIC4, CLIP4, CLK3, CLTA, CLTC,
CMYA5, CNKSR1, COPS2, COQ8B, CPLANE2, CREB1, CRK, CRKL, CROT, CSNK2B, CTBP1, CTDSP2, CTNNB1, CUL3, CUZD1, CYLD, CYTIP, DAAM2, DERL1, DERL2, DERL3, DICER1, DIRAS1, DIRAS2, DIRAS3,
DLG2, DLG3, DLG4, DLG5, DLK1, DMAC2, DMC1, DNAJC27, DNAJC6, DNM1, DNM1L, DOK1, DOK2, DOK3, DOK4, DOK5, DOK6, DOK7, DROSHA, DRP2, DSTN, DUSP1, DUSP10, DUSP12, DUSP14,
DUSP15, DUSP16, DUSP19, DUSP2, DUSP26, DUSP4, DUSP5, DUSP6, DUSP7, DUSP8, DUSP9, DVL1, DVL2, DVL3, DYRK1A, DYRK1B, DYRK2, EARS2, EDA, EFCAB7, EFNA1, EFNA2, EFNA3, EFNA4, EFNA5,
EFNB1, EFNB2, EFNB3, EGFLAM, EHBP1, EHBP1L1, EIF4EBP2, EIF4EBP3, EIF4G1, EIF4G2, EIF4G3, EMCN, EP300, EPRS1, ERAS, ERLEC1, ETNK1, ETNK2, ETS1, ETV6, EVI5L, EVL, EYS, FAAH, FAM174C,
FAM234A, FAM89B, FBXL19, FBXW11, FCHSD1, FCHSD2, FKBP10, FKBP11, FKBP14, FKBP15, FKBP1A, FKBP1B, FKBP1C, FKBP2, FKBP3, FKBP4, FKBP5, FKBP6, FKBP7, FKBP8, FKBP9, FLII, FLRT1, FLT1, FLT4,
FMN1, FMN2, FMNL1, FN1, FOS, FOXA1, FOXA2, FOXA3, FOXO3, FOXO4, FRAT1, FRAT2, FREM3, FRMD8, FRMPD2, FRS2, FRS3, FSIP2, GAK, GAPDH, GAS7, GDF1, GDF10, GDF11, GDF15,
GDF2, GDF3, GDF5, GDF6, GDF7, GDF9, GEM, GLI1, GLI2, GLI3, GLIS3, GNB3, GNG7, GOPC, GPAM, GPN2, GPRIN3, GRAP, GRAP2, GRAPL, GRB2, GRID2IP, GRIK1, GRIK2, GRIK3,
GRIN1, GRIN2C, GRIP1, GRIP2, GSK3A, GSK3B, GSTT2B, GTF2E2, GYS1, GYS2, H3-4, HACE1, HADHB, HCN2, HELZ2, HERC3, HERC6, HGS, HINT1, HIPK4, HMGA2, HPCA, HPCAL1, HPCAL4, HPGDS,
HRAS, HSF4, HSP90AA1, HSP90AB1, HSP90B1, HSPA5, HSPA9, HSPBP1, HSPG2, HTT, HUNK, IGBP1, IGDCC3, IGF1, IGF2, IGHV3-11, IGHV3-15, IGHV3-43D, IGHV4-38-2, IGLL5, IL16, IL18RAP, IL1B, IL6, ILKAP,
INF2, INHA, INHBA, INHBB, INHBC, INHBE, INPP5B, INPP5D, INPP5E, INPP5J, INPP5K, INPPL1, INS, INS-IGF2, IPCEF1, IPMK, IQGAP1, IQSEC2, IQSEC3, IRS1, IRS2, IRS4, ITPKB, ITPKC, ITSN1,
ITSN2, JAG2, JUN, JUNB, JUND, JUP, KANK2, KAT2A, KCNA1, KCND2, KCND3, KCNH3, KCNIP1, KCNIP2, KCNIP3, KCNIP4, KCNK7, KDM6A, KDM6B, KDR, KIAA0586, KIAA1614, KIDINS220, KIF11, KIF16B,
KIF17, KIF18A, KIF18B, KIF19, KIF1C, KIF24, KIF27, KIF2A, KIF2C, KIF3A, KIF3B, KIF3C, KIF5A, KIF7, KIFAP3, KIFC2, KLC1, KLC2, KLF2, KLRG2, KMT2B, KPNA4, KRAS, LASP1, LEFTY1,
LEFTY2, LINGO1, LINGO3, LLGL1, LLGL2, LMTK3, LNX1, LNX2, LONRF2, LPGAT1, LRFN1, LRFN2, LRFN4, LRGUK, LRIG1, LRIG2, LRIG3, LRIT1, LRIT3, LRP8, LRRC14B, LRRC24, LRRC4B, LRRC7, LRRK2,
LRTM2, LTBP3, LTBP4, MAGI3, MAP1A, MAP2K1, MAP2K2, MAP2K3, MAP2K4, MAP2K5, MAP2K6, MAP2K7, MAP3K1, MAP3K12, MAP3K13, MAP3K14, MAP3K15, MAP3K19, MAP3K2, MAP3K20, MAP3K21, MAP3K3, MAP3K4, MAP3K5, MAP3K6,
MAP3K7, MAP3K8, MAP4K2, MAP4K4, MAPK1, MAPK10, MAPK11, MAPK12, MAPK13, MAPK14, MAPK15, MAPK3, MAPK4, MAPK6, MAPK7, MAPK8, MAPK8IP1, MAPK8IP2, MAPK8IP3, MAPK9, MAPKAPK2, MAPKAPK3, MAPKAPK5, MAPKBP1, MARK4,
MAST1, MB21D2, MEF2A, MEF2C, MEF2D, MEGF8, MELK, MGRN1, MIB1, MIB2, MINK1, MKKS, MOSPD1, MOSPD3, MPDZ, MPP2, MRAS, MRPL16, MRTFA, MRTFB, MSTN, MTCH2, MTOR, MYC, MYCBP2,
MYD88, MYL9, MYSM1, NAIP, NAP1L2, NAP1L5, NCBP1, NCK1, NCS1, NEMP1, NEURL1, NEURL1B, NEURL4, NEUROD1, NFKB1, NFKBIA, NFKBIB, NFKBIE, NGF, NHERF1, NHERF2, NHERF4, NIM1K, NKPD1, NKRF,
NME8, NODAL, NOSTRIN, NR2C1, NR2C2, NRAS, NSF, NTF3, NTF4, NUMB, NUMBL, OCRL, OR10A4, OR1Q1, OR2D3, OR51A7, OR52J3, OS9, OSBPL9, OSTF1, OTUD4, OTUD7A, PACSIN1, PAG1, PAIP1,
PAK1, PAK2, PAK3, PAK4, PAK5, PANX2, PAQR6, PARD3, PARD3B, PARD6A, PARD6B, PARD6G, PASK, PATJ, PDE1A, PDK2, PDP1, PDP2, PDPK1, PDZD11, PDZD2, PDZD7, PDZK1, PEA15, PELI3,
PHB1, PHLPP2, PI4KA, PI4KB, PICK1, PIDD1, PIGA, PIGY, PIK3C2A, PIK3C2B, PIK3C2G, PIK3C3, PIK3CA, PIK3CB, PIK3CD, PIK3R2, PIK3R4, PIM1, PIM2, PIM3, PINK1, PKIA, PKLR, PKM, PKN1,
PKP2, PLCB1, PLCB2, PLCB3, PLCB4, PLCD1, PLCD3, PLCD4, PLCE1, PLCG1, PLCG2, PLCH1, PLCH2, PLCL1, PLCL2, PLCZ1, PNMA8B, POLR3K, PP2D1, PPEF1, PPEF2, PPM1A, PPM1B, PPM1D, PPM1E,
PPM1F, PPM1G, PPM1K, PPM1L, PPM1N, PPP1CA, PPP1CB, PPP1CC, PPP1R12C, PPP1R16A, PPP1R16B, PPP2CA, PPP2CB, PPP2R3A, PPP2R3B, PPP2R3C, PPP2R5A, PPP2R5B, PPP2R5C, PPP2R5D, PPP2R5E, PPP3CA, PPP3CB, PPP3CC, PPP3R1,
PPP4C, PPP5C, PPP5D1P, PPP6C, PPTC7, PRKAA1, PRKAA2, PRKACA, PRKAR1B, PRKCE, PRKDC, PRPF40A, PRPF40B, PRSS12, PSD, PSD2, PSMA3, PTEN, PTK2B, PTPN1, PTPN11, PTPN12, PTPN13, PTPN14, PTPN18,
PTPN2, PTPN20, PTPN21, PTPN22, PTPN23, PTPN3, PTPN4, PTPN5, PTPN6, PTPN7, PTPN9, PTPRA, PTPRB, PTPRC, PTPRD, PTPRE, PTPRF, PTPRG, PTPRH, PTPRJ, PTPRK, PTPRM, PTPRN, PTPRN2, PTPRO,
PTPRQ, PTPRR, PTPRS, PTPRT, PTPRU, PTPRZ1, PVALB, RAB11A, RAB11B, RAB12, RAB13, RAB14, RAB25, RAB2A, RAB2B, RAB39A, RAB39B, RAB42, RAB4A, RAB4B, RABAC1, RABGEF1, RABL2A, RABL2B, RAC1,
RAC2, RAC3, RACGAP1, RAD51, RAD51B, RAD51C, RAD51D, RAF1, RALA, RALB, RALGPS1, RAP1A, RAP1B, RAP2A, RAP2B, RAP2C, RAPGEF1, RASD1, RASD2, RASGRF1, RASGRF2, RASGRP4, RASL10A, RASL10B, RASL11A,
RASL11B, RASL12, RBPMS, RCVRN, REM1, REM2, RERG, RERGL, RESP18, RFXANK, RGS1, RGS10, RGS11, RGS12, RGS13, RGS14, RGS16, RGS17, RGS18, RGS19, RGS2, RGS20, RGS21, RGS3, RGS4,
RGS5, RGS6, RGS7, RGS8, RGS9, RHBDL1, RHBDL3, RHEB, RHEBL1, RHOA, RHOB, RHOBTB1, RHOBTB2, RHOBTB3, RHOC, RHOD, RHOF, RHOG, RHOH, RHOJ, RHOQ, RHOT1, RHOT2, RHOU, RHOV,
RIT1, RIT2, RNASEL, RND1, RND2, RND3, RNF19A, RPGR, RPL10, RPL10L, RPL30, RPS27A, RPS6KB1, RPTOR, RRAD, RRAS, RRAS2, RTN4R, RTN4RL1, RUFY1, RUFY2, RUFY3, RUSC1, RUSC2, SAMD5,
SAMSN1, SASH1, SASH3, SCRIB, SDK2, SEC23A, SEC23B, SERTAD1, SERTAD3, SESN3, SFN, SFPQ, SGK3, SGSM1, SGSM2, SH2B2, SH2D1A, SH2D1B, SH3D19, SH3GL2, SH3GL3, SH3PXD2A, SH3PXD2B, SH3RF1, SH3RF3,
SHANK1, SHANK2, SHC1, SHC2, SHC3, SHC4, SHISA9, SIL1, SKP1, SLC11A1, SLC11A2, SLC16A8, SLC25A25, SLC2A2, SLC33A1, SLC33A2, SLC35D4, SLC9C2, SLFNL1, SLIT1, SMAD1, SMAD2, SMAD4, SMG1, SNW1,
SNX18, SNX9, SOCS1, SOCS5, SOS1, SPNS1, SPNS2, SPNS3, SPRED1, SPRR4, SPSB4, SPTBN1, SPTBN4, SPTBN5, SRF, SSH2, SSH3, STAT3, STK11, STK24, STK32C, STK40, STOML1, STXBP1, STXBP2,
STXBP5, STXBP5L, STXBP6, STYXL1, SUFU, SYN1, SYN2, SYNJ1, SYNJ2, SYNJ2BP, TAB1, TAF6L, TAF7, TAF7L, TAMALIN, TAOK1, TAOK2, TBKBP1, TBL2, TEX11, TFEC, TGFB1, TGFB2, TGFB3, TGM6,
THAP11, TIAM1, TICAM2, TIGD2, TIGD3, TIMP3, TLR4, TMEM115, TMEM91, TNF, TNIK, TNIP3, TNK2, TNKS, TNKS2, TNS1, TP53, TP53BP2, TP53RK, TRAF4, TRAF5, TRAF6, TRAF7, TRAP1, TRIAP1,
TRIB1, TRIB2, TRIB3, TRIM23, TRPA1, TRRAP, TSC22D3, TSPAN10, TSSK1B, TSSK2, TSSK3, TSSK4, TSSK6, TTBK1, TTBK2, TTC9B, TUBB2A, TUBGCP2, TUSC3, UAP1, UAP1L1, UBA52, UBE2A, UBE2B, UBE2C,
UBE2D1, UBE2D2, UBE2D3, UBE2D4, UBE2E1, UBE2E2, UBE2E3, UBE2G1, UBE2I, UBE2J1, UBE2K, UBE2L3, UBE2L6, UBE2N, UBE2O, UBE2R2, UBE2S, UBE2T, UBE2U, UBE2W, UBE2Z, UBE3C, UCK1, UCK2, UCKL1,
UGP2, ULK3, UMPS, USB1, USH1C, USP32, UTP4, VAPA, VAPB, VAV1, VAV2, VAV3, VPREB1, VPS35, VRK1, WAS, WASL, WDR38, WDR64, WEE1, WHRN, XIAP, XPO4, XRCC3, XRN1,
YWHAB, YWHAE, YWHAG, YWHAH, YWHAQ, YWHAZ, ZBTB47, ZFYVE1, ZFYVE19, ZGLP1, ZNF143, ZNF214, ZNF33A, ZNF445, ZNF514, ZNF546, ZNF587B, ZNF622, ZNF653, ZNF780A, ZNF780B, ZNF865, ZNRD2
